negative regulation of integrin biosynthetic process
Rattus norvegicus, Gene Ontology annotations

Any process that stops, prevents, or reduces the frequency, rate or extent of the chemical reactions and pathways resulting in the formation of integrins.

Identifier: GO:0045720
Synonyms: down regulation of integrin biosynthetic process; down-regulation of integrin biosynthetic process; downregulation of integrin biosynthetic process; negative regulation of integrin anabolism; negative regulation of integrin biosynthesis; negative regulation of integrin formation
Parent terms: is a negative regulation of macromolecule biosynthetic process; is a regulation of integrin biosynthetic process; is a negative regulation of cellular component organization
Regulates: negatively regulates integrin biosynthetic process
Aspect: biological process
Evidence codes: ISO sequence orthology

Genes annotated directly (1):
- Tmeff2 (transmembrane protein with EGF-like and two follistatin-like domains 2): acts upstream of or within, ISO
